Transcription factor: ESR2 (estrogen receptor 2)
Species: Homo sapiens
Database: ChEA3 tissue library, colon
Content: genes co-expressed with the factor in samples of this tissue

Co-expressed genes (300):
WHAMMP3, CFL1P1, CCDC30, CYB5R5, CTD-2554C21.2, TEX9, UNC80, FAM227A, CCDC144A, RSKR, POU5F2, CFAP92, ZNF667, ZNF891, ERVW-1, ZNF562, RP11-169L17.3, TIGD1, CYP46A1, KCNB1, SSTR2, WHAMMP2, SLFN12L, CFAP69, ARHGAP28,
RP11-99A14.1, RHD, KIF6, ZSCAN30, ZNF826P, SPATA6L, SCRG1, OR7D2, CCDC38, DYNAP, SNTN, CACNA1A, RP11-74M13.4, FAM186A, ASPA, C2orf92, AP006285.1, AP006285.2, PLEKHA5, KLRD1, RP11-646I6.3, INTU, ZFP42, AL023806.1, PGBD2,
ZNF471, DMC1, CACNG8, NXNL2, MCF2L2, RP11-466F5.6, GLB1L3, NANOG, SV2B, XKR5, ZNF333, CLN5, TCTN1, NPAP1, ZNF37BP, PKD1L2, FAM47E, OLA1P3, KLF8, FAM153CP, TGM5, SHC4, SFXN2, IQCF3, BBIP1,
RP11-453N18.1, ZNF774, PINLYP, CFAP251, EML6, ZNF37A, DRC8, PRDM14, WTIP, SPTLC3, ADAM32, GTF2IP7, PLEKHD1, ACOXL, AP002962.1, KYNU, ADGRD2, TPRXL, FGF13, GOLGA8IP, HTN1, FAM228B, TMC2, TRAPPC3L, HNRNPA1P54,
FBXO15, FBXW12, NANOGP1, LCLAT1, FRK, ZNF99, USP8, LINC00680, ZFP14, GCSAML, ZNF675, KIR3DX1, CYP4F8, CCL16, ZNF527, NABP1, KIN, ADAMTS16, OR11A1, ZNF559, GALR1, EFCAB6, KIAA2012, RP5-1063M23.3, TOGARAM2,
CCDC122, ZNF493, TMEM213, SLC7A14, RGSL1, CFAP221, RP5-1000K24.2, GRM1, TCAF2, EFCAB3, OR10T1P, ZNF480, SCAND2P, ST8SIA5, BSND, PGBD4, CTCFL, TPTE2P2, CCDC125, ZYG11A, SEC14L6, SLC22A2, ZNF780A, NOS2P3, CTB-167G5.6,
SLC1A6, ZNF280D, MTO1, PDE11A, SULT1C5P, CSPG4P12, RP11-749H20.3, FAM241A, KCNV1, CNDP1, EFCAB12, CIMIP5, SLC22A25, PLA2G4D, CFAP107, KAT7, ZNF445, DMP1, SLC47A1, RILPL1, METTL8, ZNF626, TPH2, XRCC2, RP11-484L7.2,
ZNF829, RPS2P45, CYP17A1, CA6, SLITRK5, TTC7B, PCDHA4, STK33, CNR2, SRD5A1, SCD5, SHISAL2A, ZNF621, AKR1B15, MTRFR, ZFP82, RP11-266L9.1, MLANA, BEND2, GPR137C, RP11-58E21.1, DDHD1, NEGR1, SLC19A4P, LRTM3,
CEP43, AC008072.1, ZNF430, ZNF788P, MAGI2, AC008132.13, TBC1D7, ZKSCAN3, MIPOL1, ZNF611, AP003068.18, CFLAR, ZNF765, CACNB4, LDHAL6CP, ZNF382, ZC3H11D, RAD51D, PUS7L, GADL1, DNAH7, TMEM78, TNFRSF9, SLC36A2, SPATA31A7,
GRM6, TCF23, RP11-386I23.1, ANKRD7, ANKRD20A3P, SLC36A3, ATAD3C, FRRS1L, CASP14, NOX5, EYS, FAM153B, ZNF225, BTBD7P1, RAX2, FBXO24, AVL9, C12orf60, AP4S1, SRARP, DNAJB7, ASB3, RP11-606M12.1, CCDC144BP, C1orf141,
FBXO48, LIN28A, NPFFR1, RGS22, MPV17L, ETFBKMT, EFCAB10, RPS4XP5, TNR, ATP5F1AP10, MORN3, AC004076.7, RP11-124L9.2, ZNF530, RPAP2, ZNF383, TAAR5, EPPIN, AMY1A, SCART1, PRAMEF14, TTC34, RP11-483G21.3, MYO15A, CEP89,
RDH16, NFX1, RP11-507M3.1, ZBTB8B, OPRM1, ORC6, RP11-586D19.1, SLC24A2, RP11-484L7.1, UNC13C, MED28, ZNF268, SAG, LMOD3, ANKRD18DP, TPTEP1, TRMT9B, DMAC2L, CSMD3, TP63, HYAL4, APELA, ANKRD18B, PLA2G2C, CA5B
